prostaglandin E receptor activity
Homo sapiens, Gene Ontology annotations

Combining with prostaglandin E (PGE(2)) to initiate a change in cell activity.

Identifier: GO:0004957
Synonyms: PGE(2) receptor activity
Parent terms: is a prostaglandin receptor activity
Aspect: molecular function
Evidence codes: IBA biological aspect of ancestor; IDA direct assay; IEA electronic annotation; NAS non-traceable author statement; TAS traceable author statement

Genes annotated directly (5):
- HPGD (15-hydroxyprostaglandin dehydrogenase): enables, IDA PMID:10198228
- PTGER1 (prostaglandin E receptor 1): enables, TAS PMID:8253813; IEA; IBA
- PTGER2 (prostaglandin E receptor 2): enables, TAS PMID:10462542; IDA (part of adenylate cyclase-activating G protein-coupled receptor signaling pathway; occurs in plasma membrane; has input GNAS; directly positively regulates G protein activity) PMID:8078484; IEA; IBA
- PTGER3 (prostaglandin E receptor 3): enables, TAS PMID:10947062; NAS PMID:9073510; IEA; IBA
- PTGER4 (prostaglandin E receptor 4): enables, IDA (part of adenylate cyclase-activating G protein-coupled receptor signaling pathway; has input GNAS; directly positively regulates G protein activity; directly positively regulates molecular adaptor activity) PMID:8078484; IDA PMID:8163486; IEA; IBA
